Toxocariasis
Homo sapiens, Harmonizome dataset DISEASES Text-mining Gene-Disease Association Evidence Scores 2025

A parasitic helminthiasis infectious disease that involves zoonotic infection of humans by the larvae of Toxocara canis or Toxocara cati. The larvae invade multiple tissues like liver, heart, lungs, brain, muscle and eyes causing various symptoms including fever, anorexia, weight loss, cough, wheezing, rashes, hepatosplenomegaly, hypereosinophilia and ophthalmologic lesions. (Human Disease Ontology, DOID_9790)

Set type: disease
Association: gene-disease associations from automated text-mining of biomedical literature
Measurement: association by text-mining

Genes (58):
- IL5 (interleukin 5)
- SLC44A1 (solute carrier family 44 member 1)
- RNASE3 (ribonuclease A family member 3)
- IL4 (interleukin 4)
- FIP1L1 (factor interacting with PAPOLA and CPSF1)
- IL10 (interleukin 10)
- IFNG (interferon gamma)
- DR1 (down-regulator of transcription 1)
- IL13 (interleukin 13)
- PXDNL (peroxidasin like)
- PXDN (peroxidasin)
- ACE (angiotensin I converting enzyme)
- CD4 (CD4 molecule)
- IL6 (interleukin 6)
- TCN2 (transcobalamin 2)
- CRP (C-reactive protein)
- CES2 (carboxylesterase 2)
- CTSL (cathepsin L)
- CES1 (carboxylesterase 1)
- TNF (tumor necrosis factor)
- CCL11 (C-C motif chemokine ligand 11)
- EPX (eosinophil peroxidase)
- TGFB1 (transforming growth factor beta 1)
- PDGFRA (platelet derived growth factor receptor alpha)
- ALB (albumin)
- IL1B (interleukin 1 beta)
- IL3 (interleukin 3)
- IL17A (interleukin 17A)
- RNASE2 (ribonuclease A family member 2)
- IL33 (interleukin 33)
- SLC44A2 (solute carrier family 44 member 2 (CTL2 blood group))
- GPT (glutamic--pyruvic transaminase)
- MRAP (melanocortin 2 receptor accessory protein)
- DAZAP2 (DAZ associated protein 2)
- IL9 (interleukin 9)
- CD8A (CD8 subunit alpha)
- IL1A (interleukin 1 alpha)
- SLC44A4 (solute carrier family 44 member 4)
- DZIP1L (DAZ interacting zinc finger protein 1 like)
- ZNF408 (zinc finger protein 408)
- S100B (S100 calcium binding protein B)
- FOXP3 (forkhead box P3)
- RIC8A (RIC8 guanine nucleotide exchange factor A)
- PTGS1 (prostaglandin-endoperoxide synthase 1)
- IL2 (interleukin 2)
- FSCN2 (fascin actin-bundling protein 2, retinal)
- MUC1 (mucin 1, cell surface associated)
- PRTN3 (proteinase 3)
- TSLP (thymic stromal lymphopoietin)
- CNTD1 (cyclin N-terminal domain containing 1)
- CD209 (CD209 molecule)
- CHIC2 (cysteine rich hydrophobic domain 2)
- CHIA (chitinase acidic)
- COPS7A (COP9 signalosome subunit 7A)
- IFNA2 (interferon alpha 2)
- PRKX (protein kinase cAMP-dependent X-linked catalytic subunit)
- RIOK1 (RIO kinase 1)
- AFP (alpha fetoprotein)
